Phenotype: posterior lateral line
Organism: Danio rerio
Source: ZFIN single-gene phenotypes, by affected structure or process
Aspect: zebrafish anatomy
One of eight distinct lateral lines in the 4-day larva.  The posterior lateral line runs along the horizontal myoseptum from the otic vessicle to the caudal fin.  Lateral lines form a sensory system on the surface of the fish, consisting of small sensory patches (neuromasts) distributed in discrete lines over the body surface. The lateral line system is stimulated by local water displacements and vibrations, and detects propulsion of the fish through the water, as well as facilitating shoaling, prey capture, and predator and obstacle avoidance. (See Anatomical Atlas entry for lateral line by T. Whitfield.)
Identifier: ZFA:0000944
Synonyms: pll
Parent terms: is a anatomical entity; is a lateral line; part of posterior lateral line system
Child terms with annotated genes: posterior lateral line neuromast (91)

Genes whose perturbation gives this phenotype (35):
- actr10 (actin related protein 10): (axon swollen) actr10<nl15/+>; actr10<stl83/+>; nl1Tg ZDB-PUB-171028-13
- adgrg6 (adhesion G protein-coupled receptor G6): (Schwann cell development decreased process quality) adgrg6<stl47/stl47> ZDB-PUB-150415-11; (myelination of posterior lateral line nerve axons arrested) adgrg6<stl47/stl47> ZDB-PUB-150415-11; (peripheral nervous system axon ensheathment arrested) adgrg6<stl47/stl47> ZDB-PUB-150415-11; 12 more
- ak2 (adenylate kinase 2): (increased amount) ak2<hg14/hg14> ZDB-PUB-191116-6
- amotl2a (angiomotin like 2a): (has extra parts of type posterior lateral line neuromast) amotl2a<fu46/fu46>; zf106Tg ZDB-PUB-150904-4; (has extra parts of type posterior lateral line neuromast) amotl2a<fu45/fu45>; zf106Tg ZDB-PUB-150904-4
- atp2b1a (ATPase plasma membrane Ca2+ transporting 1a): (has fewer parts of type posterior lateral line neuromast) sqet4Et + MO2-atp2b1a ZDB-PUB-101122-20
- cxcl12a (C-X-C motif chemokine ligand 12a): (neuromast decreased amount) cxcl12a<t30516/t30516> ZDB-PUB-100702-1
- dock1 (dedicator of cytokinesis 1): (myelination in peripheral nervous system delayed) dock1<stl145/stl145> ZDB-PUB-180810-2; (myelination of posterior lateral line nerve axons delayed) dock1<stl145/stl145> ZDB-PUB-180810-2; (myelination of posterior lateral line nerve axons decreased occurrence) dock1<stl145/stl145> ZDB-PUB-180810-2; 10 more
- emx2 (empty spiracles homeobox 2): (posterior lateral line neuromast development decreased process quality) emx2<idc5/idc5> ZDB-PUB-170308-6; (neuromast hair cell development decreased process quality) emx2<idc5/idc5> ZDB-PUB-170308-6
- erbb2 (erb-b2 receptor tyrosine kinase 2): (myelination in peripheral nervous system arrested) erbb2<st61/st61> ZDB-PUB-130710-80; (myelinating Schwann cell absent) erbb2<nksagff202aTg/nksagff202aTg>; bc3Tg; nkuasgfp1aTg ZDB-PUB-150603-1; (lacks all parts of type myelinating Schwann cell) erbb2<st61/st61> ZDB-PUB-130710-80
- fbln5 (fibulin 5): (myelinating Schwann cell decreased amount) nkuasgfp1aTg; ue101Tg + MO1-fbln5 ZDB-PUB-201028-6; (myelination of posterior lateral line nerve axons decreased process quality) nkuasgfp1aTg; ue101Tg + MO1-fbln5 ZDB-PUB-201028-6
- foxd3 (forkhead box D3): (has extra parts of type melanocyte) foxd3<ct110aRGt/ct110aRGt> ZDB-PUB-121220-10; (separated from melanocyte) foxd3<ct110aRGt/ct110aRGt> ZDB-PUB-121220-10
- gata4 (GATA binding protein 4): (lacks parts or has fewer parts of type neuromast) WT + MO1-gata4 ZDB-PUB-121019-9; (neuron projection mislocalised) WT + MO1-gata4 ZDB-PUB-121019-9; (neuron decreased branchiness) WT + MO1-gata4 ZDB-PUB-121019-9
- gle1 (GLE1 RNA export mediator): (myelinating Schwann cell absent) gle1<hi4161aTg/hi4161aTg> (TL) ZDB-PUB-160228-2; (anterior region decreased distribution) gle1<hi4161aTg/hi4161aTg> (TL) ZDB-PUB-160228-2; (myelinating Schwann cell decreased amount) gle1<hi4161aTg/hi4161aTg> (TL) ZDB-PUB-160228-2
- kremen1 (kringle containing transmembrane protein 1): (has fewer parts of type neuromast) kremen1<nl10/nl10>; zf106Tg ZDB-PUB-140720-5; (has fewer parts of type neuromast) zf106Tg + MO1-kremen1 ZDB-PUB-140720-5
- lama2 (laminin subunit alpha 2): (myelination of posterior lateral line nerve axons decreased occurrence) WT + MO1-lama2 ZDB-PUB-150415-11; (Schwann cell development decreased process quality) WT + MO1-lama2 ZDB-PUB-150415-11
- lef1 (lymphoid enhancer binding factor 1): (truncated) lef1<nl2/nl2> (WIK/AB) ZDB-PUB-110901-9; (truncated) lef1<nl2/nl2>; nl1Tg ZDB-PUB-110901-9; (truncated) zf106Tg + MO4-lef1 ZDB-PUB-110901-9; 1 more
- lman2la (lectin, mannose binding 2 like a): (neuromast hair cell decreased amount) lman2la<hi472Tg/hi472Tg> (AB) ZDB-PUB-080826-28
- mapk8ip3 (mitogen-activated protein kinase 8 interacting protein 3): (axon terminus has extra parts of type posterior lateral line lysosome) mapk8ip3<nl7/nl7>; nl1Tg ZDB-PUB-130402-5; (axon terminus swollen) mapk8ip3<nl7/nl7>; nl1Tg ZDB-PUB-130402-5; (lysosome mislocalised) mapk8ip3<nl7/nl7>; nl1Tg ZDB-PUB-130402-5; 1 more
- mdga2a (MAM domain containing glycosylphosphatidylinositol anchor 2a): (decreased amount) WT + MO1-mdga2a ZDB-PUB-150113-19
- mmp25b (matrix metallopeptidase 25b): (has fewer parts of type posterior lateral line neuromast) AB + MO3-mmp25b ZDB-PUB-140731-4; (has fewer parts of type posterior lateral line neuromast) AB + MO1-mmp25b + MO2-mmp25b ZDB-PUB-140731-4; (has fewer parts of type posterior lateral line neuromast) AB + MO1-mmp25b ZDB-PUB-140731-4; 1 more
- ndrg2 (NDRG family member 2): (neuromast hair cell decreased amount) s356tTg + CRISPR1-ndrg2 ZDB-PUB-230628-61; (neuromast hair cell decreased amount) s356tTg + MO1-ndrg2 (AB) ZDB-PUB-230628-61
- ntrk2b (neurotrophic tyrosine kinase, receptor, type 2b): (morphology) sqet33mi23AEt; sqet33mi60AEt + MO1-ntrk2b ZDB-PUB-150311-9; (axon decreased length) sqet33mi23AEt; sqet33mi60AEt + MO1-ntrk2b ZDB-PUB-150311-9
- phf8 (PHD finger protein 8): (neuromast hair cell decreased amount) WT + MO1-phf8 ZDB-PUB-201218-4; (neuromast decreased amount) zf551Tg + MO1-phf8 + MO4-tp53 ZDB-PUB-201218-4; (neuromast mislocalised) zf551Tg + MO1-phf8 ZDB-PUB-201218-4; 4 more
- prnprs3 (prion protein, related sequence 3): (axon defasciculated) ba4Tg + MO5-prnprs3 ZDB-PUB-141202-5; (axon defasciculated) ba4Tg; zf148Tg + MO4-tp53 + MO5-prnprs3 ZDB-PUB-141202-5; (has fewer parts of type posterior lateral line neuromast) WT + MO4-tp53 + MO5-prnprs3 ZDB-PUB-141202-5; 14 more
- ptpn11a (protein tyrosine phosphatase non-receptor type 11a): (neuron decreased amount) WT + MO4-ptpn11a ZDB-PUB-100525-19; (neuron decreased amount) WT + MO3-ptpn11a ZDB-PUB-100525-19
- rac1a (Rac family small GTPase 1a): (myelin sheath decreased amount) WT + CRISPR2-rac1a ZDB-PUB-250320-1
- s1pr2 (sphingosine-1-phosphate receptor 2): (has fewer parts of type posterior lateral line neuromast) WT + MO1-s1pr2 ZDB-PUB-131122-15
- slc12a2l (solute carrier family 12 member 2-like): (myelin sheath deformed) slc12a2l<ue58/ue58>; ue2Tg ZDB-PUB-200505-3; (edematous) slc12a2l<ue58/ue58>; ue2Tg ZDB-PUB-200505-3; (peripheral nervous system myelin maintenance decreased process quality) slc12a2l<ue58/ue58>; ue2Tg; ue3Tg ZDB-PUB-200505-3; 7 more
- slc26a2 (solute carrier family 26 member 2): (neuromast hair cell apoptotic) AB + MO1-slc26a2 ZDB-PUB-150917-4; (neuromast hair cell apoptotic) AB + MO1-slc26a2 + MO4-tp53 ZDB-PUB-150917-4
- slc4a2b (solute carrier family 4 member 2b): (neuromast hair cell decreased distribution) slc4a2b<zf4069/zf4069>; s356tTg (AB) ZDB-PUB-201015-8; (neuromast decreased amount) AB + MO3-slc4a2b ZDB-PUB-201015-8; (neuromast hair cell decreased amount) slc4a2b<zf4069/zf4069>; s356tTg (AB) ZDB-PUB-201015-8; 4 more
- snai1b (snail family zinc finger 1b): (has fewer parts of type posterior lateral line neuromast) zf106Tg + MO1-snai1b ZDB-PUB-180628-3; (has fewer parts of type posterior lateral line neuromast) zf106Tg + MO4-snai1b ZDB-PUB-180628-3
- sox10 (SRY-box transcription factor 10): (glial cell absent) sox10<m241/m241> (AB) ZDB-PUB-050201-8
- trmu (tRNA 5-methylaminomethyl-2-thiouridylate methyltransferase): (has fewer parts of type posterior lateral line neuromast) trmu<zf3047/zf3047> ZDB-PUB-180824-10
- unm_m583: (lacks parts or has fewer parts of type posterior lateral line neuromast) unm_m583<m583> (AB) ZDB-PUB-970210-3
- znf32: (regeneration increased rate) znf32<zf743/zf743> ZDB-PUB-160915-3

Further genes annotated to more specific terms (82):
abhd12, ackr3b, adarb1a, anos1a, atoh1a, atp1b2b, casr, cav1, cd9b, cdh2, cdh23, cldn3c, clrn1, cobl, cxcr4b, dusp14, dync1h1, eif3ha, eif4a1a, epcam, erbb3b, etf1b, eya1, eya4, f11r.1,
fgfr1a, gpc4, gpr156, gria2a, hdac1, hdac3, hmx2, hmx3a, ildr1b, itchb, itgb1b, kars1, kif15, kif3b, klf17, loxhd1b, lpar2b, lrp5, mcm7, mib1, neurod1, neurog1, ngfrb, nrg1, pacsin1b,
prox1a, prps1a, rer1, rgs18, rltgr, rpa1, rps20, rtn4a, rtn4rl2a, scrib, sec61a1a, slc12a5b, smad5, snrnp25, snrnp48, socs3a, stat3, taf5, tcf15, tgfb1a, tmc2b, tmem132e, tmie, tnfrsf19, unm_t30136,
unm_t30170, unm_t30443, vangl2, wnk1b, wnt11, wnt5b, yap1
